# Heel Broadband ultrasound attenuation, direct entry 3144 raw

Organism: Homo sapiens
Source: Enrichr library UK Biobank GWAS v1
Set type: genes mapped to variants associated with a trait
Resource: https://www.ukbiobank.ac.uk/tag/gwas/

Genes (305):
OR5B12, TRAM1, WNT5B, BMP5, HOXD3, TBX15, CTNNB1, ATXN7L1, IRX5, ZNF800, VASN, ESR1, FAR2, CDK2AP1, RSPO3, BTN3A2, NGEF, MUSK, PHF13, ZNF664, GLI3, MEOX2, AFF1, ATP2B1, WNT16,
DENND2B, MSRA, C1D, LRATD2, RASGRF2, TGFBR2, SLX4IP, INPP5A, TMEM92, MEPE, MECOM, ERC2, EBF1, TRNP1, PBX1, SLC28A1, BICC1, WNT2B, BAZ1A, RREB1, PDE7B, HOXA13, AXIN2, UBE2E3, KIF25,
RAB11FIP4, SEPTIN9, FIP1L1, SMG6, RERE, DNAJC11, ZBED5, SPIN3, ZIC5, PTCH1, HHAT, F2, CMIP, ITGA1, NICN1, GNG7, ISL1, RARB, FTO, RAP1GAP, RUNX1, PRKCE, IFI35, CENPW, LINC02869,
NBEAL1, KREMEN1, MAGEH1, FAM9B, SOST, IL17B, LRRC1, FOXL1, ASIP, NCAM1, TMEM18, RAPH1, ABR, TET2, KCNMA1, FUBP3, HOXD11, SPTBN1, INSIG2, ZHX3, EML6, MMP14, SETBP1, FGF9, SEMA3E,
PRRX1, SURF6, DGKZ, POM121L2, CRTC3, SDHAF3, HOXA11, SULF1, NPVF, WLS, SFRP4, SCNN1G, ZNF141, CSTPP1, BMPR2, CHD6, SALL1, WNT1, FHL3, MICA, SLC38A2, KAT5, ADCY9, CHD3, SEPTIN5,
CPED1, ITGB8, ETS2, FZD7, PKDCC, DOCK9, GMDS, SCAND3, FBN2, RPS6KA5, L3MBTL3, NFIC, ZEB2, UBE3D, IRS1, MPDZ, PLXDC2, TRPS1, PPARG, OTUD4, ADAMTS5, FAM133B, KLF8, LEKR1, CREB5,
PAFAH1B1, HSPA4, ZBTB40, MARK3, ENTPD1, PPP6R3, TLE3, FOS, SMAD3, LINC02898, BMP4, XKR6, CRHR1, LRRC37A2, AQP1, LINC02911, EYA2, SATB2, FOXK2, FMN2, MEF2C, B4GALNT3, SORL1, PLCG1, SOX4,
FOXD1, BLK, HAO1, KCND2, ZNF484, CORO6, CYFIP1, DAB2, AHCY, PSME4, IL12RB1, MBL2, SEM1, PLPP1, KCNE2, SPATA13, SOCS2, INSC, GGT7, ERG, EMP1, ACTRT2, NSRP1, SLC45A1, SLC25A20,
APCDD1, ERLIN1, CBFB, LDLRAD4, CD109, HNRNPUL1, SLC30A10, LINC01600, MPP7, CALML3, TPCN2, SMAD4, BCAS3, DCAKD, FAT3, PPP1CB, MIMS1, ALPL, GHR, SPEN, RUNX2, UBQLN2, TGFBI, AKAP11, WNT7B,
HRH1, PHLDB1, FOXO1, SOX6, RHPN2, RBM6, CYP19A1, TMEM135, PABPC4, LINC02871, PHF2, OTUD7B, POLR2F, LRP4, LARP1, SUPT3H, LPAR3, MS4A4E, SNX16, NMT1, TNFRSF11B, IQCF6, DOCK3, EN1, TIAM2,
SCYL1, EYA4, TNKS, AHNAK, STX8, NOS1AP, FAAH2, BMP2, TSPAN9, EYA1, NDP, DUSP10, CCDC170, MRPS28, MACF1, EPB41L2, RAB3GAP2, ELMO3, SPPL2C, FERMT1, TRMT11, LRP5, ANAPC1, DNAH10, ZNF438,
SLC1A3, CADM1, MFHAS1, ANKFN1, JAG1, PTPRZ1, FGFRL1, CAPZB, FKBP4, NIBAN2, DNM3, RAB18, CYP3A7, GPC6, MRPL28, SBNO2, HLA-A, FOLH1, ATAD1, LITAF, EPN3, CEP120, HPGDS, JAZF1, KIF1B,
TBC1D1, RAD51B, TCF7L2, BARX1, CCDC34
